Organism: Homo sapiens
Source: miEAA, NPInter mature

microRNAs (28):
hsa-miR-1293 hsa-miR-149-3p hsa-miR-1914-3p hsa-miR-193b-3p hsa-miR-194-5p hsa-miR-205-3p hsa-miR-2115-3p hsa-miR-3148 hsa-miR-3179 hsa-miR-3184-5p hsa-miR-346 hsa-miR-423-3p hsa-miR-4270 hsa-miR-486-3p hsa-miR-509-3p hsa-miR-513a-3p hsa-miR-548a-5p hsa-miR-548b-3p hsa-miR-548c-3p hsa-miR-548d-3p hsa-miR-548h-5p hsa-miR-548i hsa-miR-548j-5p hsa-miR-548n hsa-miR-548w
hsa-miR-559 hsa-miR-608 hsa-miR-875-3p

microRNA set: TEAD2
